Disease: non-syndromic X-linked intellectual disability 104
Species: Rattus norvegicus
Database: Alliance of Genome Resources disease annotations
Description: A non-syndromic X-linked intellectual disability characterized by global developmental delay, mild to severe intellectual disability with variable seizures, poor or absent speech, and behavioral problems in males that has material basis in hemizygous mutation in the FRMPD4 gene on chromosome Xp22.2.
Identifier: DOID:0112018
Synonyms: INTELLECTUAL DISABILITY, X-LINKED 104; MRX104; XLID104; X-linked intellectual developmental disorder 104; X-linked mental retardation 104
Parent terms: is a non-syndromic X-linked intellectual disability; is a X-linked recessive disease
Evidence codes: IEA electronic annotation

Associated genes (1):
- Frmpd4 (FERM and PDZ domain containing 4): implicated via orthology, IEA based on FRMPD4 (Hsa)
